GO term: L-leucine catabolic process
Species: Saccharomyces cerevisiae S288C
Database: Gene Ontology annotations
Description: The chemical reactions and pathways resulting in the breakdown of L-leucine.
Identifier: GO:0006552
Synonyms: L-leucine breakdown; L-leucine catabolism; L-leucine degradation
Parent terms: is a L-leucine metabolic process; is a branched-chain amino acid catabolic process; is a proteinogenic amino acid catabolic process
Aspect: biological process
Evidence codes: IEA electronic annotation; IGI genetic interaction; IMP mutant phenotype; RCA reviewed computational analysis

Genes annotated directly (10):
- ADH1 (alcohol dehydrogenase ADH1): involved in, IGI with ADH5 PMID:12499363; IGI with SFA1 PMID:12499363; IGI with ADH4 PMID:12499363; IGI with ADH3 PMID:12499363; 3 more
- ADH2 (alcohol dehydrogenase ADH2): involved in, IGI with ADH5 PMID:12499363; IGI with SFA1 PMID:12499363; IGI with ADH4 PMID:12499363; IGI with ADH3 PMID:12499363; 3 more
- ADH3 (alcohol dehydrogenase ADH3): involved in, IGI with ADH5 PMID:12499363; IGI with SFA1 PMID:12499363; IGI with ADH4 PMID:12499363; IGI with ADH2 PMID:12499363; 3 more
- ADH4 (alcohol dehydrogenase ADH4): involved in, IGI with ADH5 PMID:12499363; IGI with SFA1 PMID:12499363; IGI with ADH3 PMID:12499363; IGI with ADH2 PMID:12499363; 2 more
- ADH5 (alcohol dehydrogenase ADH5): involved in, IGI with SFA1 PMID:12499363; IGI with ADH4 PMID:12499363; IGI with ADH3 PMID:12499363; IGI with ADH2 PMID:12499363; 3 more
- ARO10 (phenylpyruvate decarboxylase ARO10): involved in, IMP PMID:10753893; IGI with THI3 PMID:12499363; IGI with PDC6 PMID:12499363; IGI with PDC1 PMID:12499363; 2 more
- BAT1 (branched-chain-amino-acid transaminase BAT1): involved in, RCA
- BAT2 (branched-chain-amino-acid transaminase BAT2): involved in, RCA
- LPD1 (dihydrolipoyl dehydrogenase): involved in, IMP PMID:1479341
- SFA1 (bifunctional alcohol dehydrogenase/S-(hydroxymethyl)glutathione dehydrogenase): involved in, IGI with ADH5 PMID:12499363; IGI with ADH4 PMID:12499363; IGI with ADH3 PMID:12499363; IGI with ADH2 PMID:12499363; 2 more
